negative regulation of tubulin deacetylation
Homo sapiens, miEAA, miRPathDB GO Biological process mature

microRNAs (1):
hsa-miR-425-5p
